NONHSAG045370
Homo sapiens, miEAA, NPInter mature

microRNAs (6):
hsa-miR-665, hsa-miR-485-3p, hsa-miR-489-3p, hsa-miR-6884-5p, hsa-miR-370-3p, hsa-miR-450a-1-3p
